Transcription factor: ZNF560 (zinc finger protein 560)
Species: Homo sapiens
Database: ChEA3 tissue library, lung
Content: genes co-expressed with the factor in samples of this tissue

Co-expressed genes (300):
ZNF676, CT45A8, CT45A9, PLK5, ZNF841, TDRD9, TEX15, NF2, CILP2, RP11-21I4.2, ANLN, UBA6, ZNF229, BNIP3P9, ZNF702P, OR13Z1P, AACSP1, PALS1, TRIM55, PCDHA7, BNIP3P24, PES1, RP11-478C6.6, VN2R19P, ZNF833P,
CT45A2, ZNF525, SMC1B, SHOC1, WNT9A, CSH2, CUL4B, GATAD2A, ZNF528, BNIP3P22, NACC1, PSMD2, ZNF732, RP13-492C18.2, ZNF730, EPRS1, ESPNL, MTATP6P16, IMPDH2, CTD-2331H12.5, IARS1, SIX4, ERVV-2, ALKBH8, TSR1,
NAA30, PLEKHG4, SF3B3, ANKRD13A, TOMM70, RNF113B, ZNF880, CCT3, DHRS2, LIMA1, RAP1GAP2, MEIOB, ZNF727, NUP205, FLII, EIF4A1, PGM2, RP11-20I20.1, NETO2, TARS1, UHRF1, SLC25A36P1, CCT6A, OR13Z2P, MTCO2P16,
RPS6KA4, ZIK1, VN1R85P, PRSS23, DYNC1H1, GEMIN5, EIF4G1, MTCO2P32, YWHAQ, CIMAP1D, ABCF2, THOC5, CALB2, STK35, FER1L4, CCT5, ENTR1, TTLL12, POP1, XAGE1B, CGB1, CARM1, TRIO, FLNC, PCDHGB3,
ZNF300, ZNF114, UHMK1, CDC37, CGB8, RACGAP1, TWF1, SLC26A6, ATP11C, ZNF286A, HDLBP, SERBP1, TGFBI, LLGL1, RP11-210N13.1, FAM120A, HEATR1, PCDHGA2, ZNF418, ARL14EPL, PRR11, ZNF432, CTD-2245F17.3, ADGRA3, NUP188,
ELFN2, ARHGAP29, CENPE, RALGPS2, HDGF, GNPNAT1, RASA1, EIF4H, AZIN1, EIF3D, PPP2R1A, EIF3B, DNMT1, KARS1, SCRN1, TMED8, TNPO2, DHX33, DDB1, PFKM, SMS, ITCH, GNG12, ZNF544, PRPS2,
NCBP1, TCAM1P, GRSF1, TTK, PLRG1, PCDHB8, UBE3C, MTA2, PVR, AJUBA, DEPDC1, BNIP3P17, CAB39, RIMBP3C, SLC27A4, PCDHGB5, PSMD5, LRRC59, NBPF8, TJP2, FOXRED2, RUMY3, ATP6V1C1, RP11-21I4.3, SELENOI,
HSPD1P11, PCDHGA11, COPB2, ZNF883, FSCN1, NUP133, GPR176, LHX1, LANCL2, YKT6, SMARCA4, TPX2, VPS35, PCDHA2, GTF3C4, IRAK1, EXT1, MEAK7, LMNB2, SLC30A9, PYGL, TRIM28, RANGAP1, AC011290.5, ATP10D,
ATAD3A, SET, USP22, NCS1, RP3-344J20.1, TUBB3, PTPA, VOPP1, TOP3A, RASAL2, RFWD3, FLNA, CT45A1, PPP1R14B, WDR36, CAD, TSLIG3A, ZNF28, FHOD3, PCDHGB1, AHSA1, MAP4K4, OPA1, ENAH, DLAT,
RTL9, ZNF239, PRPS1, EIF5A, NIPSNAP1, LETM1, RAD23B, SMG8, DHX15, NDC1, ZNF354C, LINC02693, KIRREL1, HUWE1, TOPBP1, GALNT7, CDC20, CD109, SPATS2L, AC009237.11, ELOVL6, ZNF845, SENP3, ZNF887P, TRMT1,
MYBL1, IGF2BP2, GANAB, SPIN4, PPP2R5E, TRIM6, EGFR, BRIP1, LIMK1, AC009237.17, AC009238.7, FKTN, CAMSAP1, BNIP3P39, CDV3, PCDHB15, RP13-347D8.1, PDCD11, CTB-60B18.15, KDM1A, CT83, ERBIN, RAC1P9, MIEF1, DUSP5P1,
ANKIB1, TIGD7, NSUN2, HSPD1, PLCB3, MYH15, ZNF610, EPHB2, TPD52L2, PAICS, RPL26, RPL7A, NONO, RP11-96J15.1, ZNF468, BNIP3P29, SUPT16H, ANAPC1, PGAM1P7, CHST3, AC008268.2, NOP14, GARS1, ZFP91, RP11-84C10.1
